Organism: Gallus gallus
Source: Gene Ontology annotations
Aspect: biological process
Evidence codes: IBA biological aspect of ancestor; IEA electronic annotation; ISS sequence or structural similarity

Genes annotated directly (5):
- A0A8V1AA19: involved in, IBA
- IGF1R (insulin like growth factor 1 receptor): involved in, IBA; IEA
- EPHB1 (EPH receptor B1): involved in, IEA; ISS
- MDFIC2 (MyoD family inhibitor domain containing 2): involved in, IBA
- MDFIC (MyoD family inhibitor domain containing): involved in, IBA; IEA

Genes annotated directly: involved in, IEA (4):
MAPK8IP1 COPS5 PHLPP1 RAP2A

Further genes annotated to more specific terms (57):
- A0A8V1AGZ7
- AIDA (axin interactor, dorsalization associated)
- APP (amyloid beta precursor protein)
- AXIN1 (axin 1)
- BIRC8 (baculoviral IAP repeat containing 8)
- CYLD (CYLD lysine 63 deubiquitinase)
- DAB2IP (DAB2 interacting protein)
- DACT1 (dishevelled binding antagonist of beta catenin 1)
- DUSP10 (dual specificity phosphatase 10)
- DUSP22 (dual specificity phosphatase 22)
- DUSP3 (dual specificity phosphatase 3)
- EDA2R (ectodysplasin A2 receptor)
- EDAR (ectodysplasin A receptor)
- EPHA4 (EPH receptor A4)
- ERBB2 (erb-b2 receptor tyrosine kinase 2)
- ERBB3 (erb-b2 receptor tyrosine kinase 3)
- ERN1 (endoplasmic reticulum to nucleus signaling 1)
- ERN2 (endoplasmic reticulum to nucleus signaling 2)
- FGF19 (fibroblast growth factor 19)
- FKTN (fukutin)
- FLT4 (fms related tyrosine kinase 4)
- FZD10 (frizzled class receptor 10)
- HDAC3 (histone deacetylase 3)
- HIPK2 (homeodomain interacting protein kinase 2)
- HRAS (HRas proto-oncogene, GTPase)
- ITCH (itchy E3 ubiquitin protein ligase)
- KLHL31 (kelch like family member 31)
- LOC107050692 (serine/threonine-protein kinase TAO2-like)
- MAP3K5 (mitogen-activated protein kinase kinase kinase 5)
- MBIP (MAP3K12 binding inhibitory protein 1)
- MFHAS1 (malignant fibrous histiocytoma amplified sequence 1)
- MYOC (myocilin)
- NCOR1 (nuclear receptor corepressor 1)
- PDCD4 (programmed cell death 4)
- PLCB1 (phospholipase C beta 1)
- PTK2B (protein tyrosine kinase 2 beta)
- RASSF2 (Ras association domain family member 2)
- RNF13 (ring finger protein 13)
- SERPINF2 (serpin family F member 2)
- SH3RF1 (SH3 domain containing ring finger 1)
- SH3RF2 (SH3 domain containing ring finger 2)
- SH3RF3 (SH3 domain containing ring finger 3)
- TAOK1 (TAO kinase 1)
- TAOK3 (TAO kinase 3)
- TIRAP (TIR domain containing adaptor protein)
- TLR3 (toll like receptor 3)
- TNFRSF11A (TNF receptor superfamily member 11a)
- TNFRSF19 (TNF receptor superfamily member 19)
- TNIK (TRAF2 and NCK interacting kinase)
- TPD52L1 (tumor protein D52-like 1)
- TRAF4 (TNF receptor associated factor 4)
- TRAF6 (TNF receptor associated factor 6)
- TRIB1 (tribbles pseudokinase 1)
- TRPV4 (transient receptor potential cation channel subfamily V member 4)
- WDR62 (WD repeat domain 62)
- WNT7B (Wnt family member 7B)
- ZNF622 (zinc finger protein 622)

GO term: regulation of JNK cascade
Any process that modulates the frequency, rate or extent of signal transduction mediated by the JNK cascade.
Identifier: GO:0046328
Parent terms: is a regulation of MAPK cascade
Regulates: regulates JNK cascade
Child terms with annotated genes: negative regulation of JNK cascade (13); positive regulation of JNK cascade (46)
